# non-syndromic X-linked intellectual disability 21

Organism: Xenopus tropicalis
Source: Alliance of Genome Resources disease annotations
Evidence codes: IEA electronic annotation

A non-syndromic X-linked intellectual disability characterized by a spectrum of cognitive neurologic impairments ranging from moderate mental retardation to high-functioning autism that has material basis in hemizygous mutation in the IL1RAPL1 gene on chromosome Xp21.3-p21.2.

Associated genes (1):
- il1rapl1 (interleukin 1 receptor accessory protein like 1): implicated via orthology, IEA based on IL1RAPL1 (Hsa)

Identifier: DOID:0112022
Synonyms: INTELLECTUAL DISABILITY, X-LINKED 21; MRX21; MRX34; XLID21; X-linked intellectual developmental disorder 21; X-linked mental retardation 21
Parent terms: is a non-syndromic X-linked intellectual disability; is a X-linked recessive disease
